# poly(A)-dependent snoRNA 3'-end processing

Organism: Bos taurus
Source: Gene Ontology annotations
Aspect: biological process
Evidence codes: IBA biological aspect of ancestor; ISS sequence or structural similarity

Any process involved in forming the mature 3' end of a snoRNA molecule linked to prior polyadenylation of the 3'-end of the precursor snoRNA.

Genes annotated directly (1):
- PARN (poly(A)-specific ribonuclease): involved in, ISS

Genes annotated directly: involved in, IBA (4):
- EXOSC2 (exosome component 2)
- EXOSC3 (exosome component 3)
- EXOSC4 (exosome component 4)
- EXOSC5 (exosome component 5)

Identifier: GO:0071051
Synonyms: polyadenylation-dependent snoRNA 3'-end processing
Parent terms: is a sno(s)RNA 3'-end processing
